Organism: Mus musculus
Source: miEAA, miRWalk Diseases mature

microRNAs (3):
mmu-miR-29a-3p, mmu-miR-29b-3p, mmu-miR-29c-3p

microRNA set: Diabetes Mellitus Type 2
